Gene set: Well Differentiated Pancreatic Endocrine Tumor
Species: Homo sapiens
Database: Enrichr library DisGeNET
Set type: genes associated with a disease
Resource: https://www.disgenet.org

Genes (58):
- ANGPT2 (angiopoietin 2)
- ATRX (ATRX chromatin remodeler)
- CALCA (calcitonin related polypeptide alpha)
- CHGA (chromogranin A)
- CSF1 (colony stimulating factor 1)
- DAXX (death domain associated protein)
- ELK3 (ETS transcription factor ELK3)
- EPHB1 (EPH receptor B1)
- F3 (coagulation factor III, tissue factor)
- FGFR4 (fibroblast growth factor receptor 4)
- FZD4 (frizzled class receptor 4)
- GCGR (glucagon receptor)
- GH1 (growth hormone 1)
- GNA12 (G protein subunit alpha 12)
- GPBAR1 (G protein-coupled bile acid receptor 1)
- GPR151 (G protein-coupled receptor 151)
- GPR166P (G protein-coupled receptor 166, pseudogene)
- GPRC6A (G protein-coupled receptor class C group 6 member A)
- GRN (granulin precursor)
- IGF2 (insulin like growth factor 2)
- INA (internexin neuronal intermediate filament protein alpha)
- KIT (KIT proto-oncogene, receptor tyrosine kinase)
- KRAS (KRas proto-oncogene, GTPase)
- LGR6 (leucine rich repeat containing G protein-coupled receptor 6)
- LILRB1 (leukocyte immunoglobulin like receptor B1)
- LPAR3 (lysophosphatidic acid receptor 3)
- MEG3 (maternally expressed 3)
- MEN1 (menin 1)
- MIR191 (microRNA 191)
- MIR93 (microRNA 93)
- MRGPRX1 (MAS related GPR family member X1)
- MRGPRX3 (MAS related GPR family member X3)
- MRGPRX4 (MAS related GPR family member X4)
- MTOR (mechanistic target of rapamycin kinase)
- OPRK1 (opioid receptor kappa 1)
- OXER1 (oxoeicosanoid receptor 1)
- OXTR (oxytocin receptor)
- PAX8 (paired box 8)
- PDX1 (pancreatic and duodenal homeobox 1)
- PPY (pancreatic polypeptide)
- RNU6-2 (RNA, U6 small nuclear 2)
- SLC5A5 (solute carrier family 5 member 5)
- SLC6A2 (solute carrier family 6 member 2)
- SNORD48 (small nucleolar RNA, C/D box 48)
- SNORD61 (small nucleolar RNA, C/D box 61)
- SNORD68 (small nucleolar RNA, C/D box 68)
- SNORD72 (small nucleolar RNA, C/D box 72)
- SNORD95 (small nucleolar RNA, C/D box 95)
- SNORD96A (small nucleolar RNA, C/D box 96A)
- SST (somatostatin)
- SSTR2 (somatostatin receptor 2)
- SSTR5 (somatostatin receptor 5)
- THBD (thrombomodulin)
- TRPV1 (transient receptor potential cation channel subfamily V member 1)
- VEGFA (vascular endothelial growth factor A)
- VHL (von Hippel-Lindau tumor suppressor)
- VN1R17P (vomeronasal 1 receptor 17 pseudogene)
- VPS51 (VPS51 subunit of GARP complex)
